# adherens junction maintenance (GO:0034334)

Organism: Drosophila melanogaster
Source: FlyEnrichr library GO Biological Process GeneRIF
Set type: genes linked to the term through PubMed papers that mention both

Genes (21):
cno, Rap1, Rac1, Magi, robo1, baz, chic, Apc2, spas, msk, crb, Lar, Egfr, vn, shg, Cdc42, Rho1, hop, sna, bou, Patj
